Organism: Mus musculus (genes given as human orthologs)
Source: Harmonizome dataset MPO Gene-Phenotype Associations
Set type: phenotype
Association: gene-phenotype associations from phenotyping studies of knockout mice
Measurement: association by various assays depending on phenotype

Genes (19):
- WHRN (whirlin)
- SLC5A10 (solute carrier family 5 member 10)
- SAG (S-antigen visual arrestin)
- FAS (Fas cell surface death receptor)
- KPTN (kaptin, actin binding protein)
- CTH (cystathionine gamma-lyase)
- RNASE10 (ribonuclease A family member 10 (inactive))
- GHR (growth hormone receptor)
- SELENBP1 (selenium binding protein 1)
- KISS1R (KISS1 receptor)
- STK32A (serine/threonine kinase 32A)
- UBE2B (ubiquitin conjugating enzyme E2 B)
- TM9SF4 (transmembrane 9 superfamily member 4)
- ITGA1 (integrin subunit alpha 1)
- DPP9 (dipeptidyl peptidase 9)
- MRPL54 (mitochondrial ribosomal protein L54)
- NDFIP2 (Nedd4 family interacting protein 2)
- KCNJ9 (potassium inwardly rectifying channel subfamily J member 9)
- BAG3 (BAG cochaperone 3)

Set: increased circulating serum albumin level
Link: http://www.informatics.jax.org/searches/Phat.cgi?id=MP:0002965
